failure of myelopoiesis
Mus musculus, Mouse Genome Informatics, Mammalian Phenotype annotations of single-gene genotypes

missing the process of bone marrow cell formation and/or the formation of bone marrow-derived blood cells

Identifier: MP:0001603
Synonyms: absence of myelopoiesis
Parent terms: is a abnormal myelopoiesis

Genes whose perturbation gives this phenotype (3):
- Cebpa (CCAAT/enhancer binding protein alpha): Cebpa<tm1Gjd>/Cebpa<tm1Gjd> PMID:15589173
- Cxcr4 (C-X-C motif chemokine receptor 4): Cxcr4<tm1Tng>/Cxcr4<tm1Tng> PMID:9634237
- Spi1 (Spi-1 proto-oncogene): Spi1<tm1Kast>/Spi1<tm1Kast> PMID:14739214
